GO term: cyclin-dependent protein kinase activity
Species: Candida albicans SC5314
Database: Gene Ontology annotations
Description: Cyclin-dependent catalysis of the phosphorylation of an amino acid residue in a protein, usually according to the reaction: a protein + ATP = a phosphoprotein + ADP.
Identifier: GO:0097472
Parent terms: is a protein kinase activity
Child terms with annotated genes: cyclin-dependent protein serine/threonine kinase activity (6)
Aspect: molecular function
Evidence codes: IEA electronic annotation

Genes annotated directly (2):
- CDC28 (cyclin-dependent serine/threonine-protein kinase): enables, IEA
- KIN28: enables, IEA

Further genes annotated to more specific terms (4):
- CDC7 (serine/threonine protein kinase)
- CRK1 (cyclin-dependent serine/threonine protein kinase)
- PHO85 (cyclin-dependent serine/threonine-protein kinase)
- SSN3 (cyclin-dependent serine/threonine protein kinase)
